# very long-chain fatty acid beta-oxidation

Organism: Gallus gallus
Source: Gene Ontology annotations
Aspect: biological process
Evidence codes: IEA electronic annotation

A fatty acid beta-oxidation pathway acting on a very long-chain fatty acid. A very long-chain fatty acid has an aliphatic tail containing more than 22 carbons. The partway stars with the conversion of an acyl-CoA to a trans-2-enoyl-CoA, catalyzed by acyl-CoA oxidase; the electrons removed by oxidation pass directly to oxygen and produce hydrogen peroxide, which is cleaved by peroxisomal catalases. Fatty acid beta-oxidation begins with the addition of coenzyme A to a fatty acid, and ends when only two or three carbons remain (as acetyl-CoA or propionyl-CoA respectively).

Genes annotated directly (1):
- ACOX1 (acyl-CoA oxidase 1): involved in, IEA

Identifier: GO:0140493
Parent terms: is a very long-chain fatty acid catabolic process
